Microtus pyrenaicus: curated Gene Ontology annotations
Source: UniProt-GOA
Evidence codes: ISS sequence or structural similarity

mitochondrial inner membrane (cellular component, GO:0005743)
- MT-CYB (Cytochrome b): located in, ISS
